Gene list: BL860 (CSPG4)
Species: Homo sapiens
Database: Harmonizome dataset NURSA Protein Complexes
Set type: protein complex
Association: protein-protein complex associations by identification of protein in complex recovered using IP-MS
Measurement: protein complex by immuno-precipitation followed by mass spectrometry

Genes (145):
- ABRAXAS2 (abraxas 2, BRISC complex subunit)
- ACTG1 (actin gamma 1)
- ACTG2 (actin gamma 2, smooth muscle)
- ACTL6A (actin like 6A)
- ANAPC2 (anaphase promoting complex subunit 2)
- ARHGEF2 (Rho/Rac guanine nucleotide exchange factor 2)
- ARL1 (ARF like GTPase 1)
- B3GLCT (beta 3-glucosyltransferase)
- BABAM1 (BRISC and BRCA1 A complex member 1)
- BABAM2 (BRISC and BRCA1 A complex member 2)
- BRCC3 (BRCA1/BRCA2-containing complex subunit 3)
- C4B (complement C4B (Chido/Rodgers blood group))
- CCAR1 (cell division cycle and apoptosis regulator 1)
- CCAR2 (cell cycle and apoptosis regulator 2)
- CCT2 (chaperonin containing TCP1 subunit 2)
- CCT3 (chaperonin containing TCP1 subunit 3)
- CCT4 (chaperonin containing TCP1 subunit 4)
- CDC5L (cell division cycle 5 like)
- CDYL (chromodomain Y like)
- CEP290 (centrosomal protein 290)
- CSPG4 (chondroitin sulfate proteoglycan 4)
- DCD (dermcidin)
- DDX17 (DEAD-box helicase 17)
- DDX39A (DExD-box helicase 39A)
- DDX3Y (DEAD-box helicase 3 Y-linked)
- DDX5 (DEAD-box helicase 5)
- DNAJB14 (DnaJ heat shock protein family (Hsp40) member B14)
- DNM1L (dynamin 1L)
- DSG1 (desmoglein 1)
- DSP (desmoplakin)
- EEF1A1 (eukaryotic translation elongation factor 1 alpha 1)
- EEF1A2 (eukaryotic translation elongation factor 1 alpha 2)
- EEF1E1 (eukaryotic translation elongation factor 1 epsilon 1)
- EEF1G (eukaryotic translation elongation factor 1 gamma)
- EHMT1 (euchromatic histone lysine methyltransferase 1)
- EHMT2 (euchromatic histone lysine methyltransferase 2)
- EIF4A2 (eukaryotic translation initiation factor 4A2)
- EIF6 (eukaryotic translation initiation factor 6)
- ELOA (elongin A)
- ENAH (ENAH actin regulator)
- EPRS1 (glutamyl-prolyl-tRNA synthetase 1)
- ETS2 (ETS proto-oncogene 2, transcription factor)
- EXOSC10 (exosome component 10)
- EXOSC2 (exosome component 2)
- EXOSC6 (exosome component 6)
- FAT4 (FAT atypical cadherin 4)
- FUBP1 (far upstream element binding protein 1)
- GAPDH (glyceraldehyde-3-phosphate dehydrogenase)
- GCN1 (GCN1 activator of EIF2AK4)
- GPSM1 (G protein signaling modulator 1)
- GTF2I (general transcription factor IIi)
- GTF2IRD1 (GTF2I repeat domain containing 1)
- HDAC1 (histone deacetylase 1)
- HDAC2 (histone deacetylase 2)
- HEATR1 (HEAT repeat containing 1)
- HECA (HECA ribonucleoprotein granule regulator)
- HNRNPK (heterogeneous nuclear ribonucleoprotein K)
- HNRNPU (heterogeneous nuclear ribonucleoprotein U)
- HRNR (hornerin)
- HSP90AA1 (heat shock protein 90 alpha family class A member 1)
- HSP90AB1 (heat shock protein 90 alpha family class B member 1)
- HSPA1A (heat shock protein family A (Hsp70) member 1A)
- HSPA1B (heat shock protein family A (Hsp70) member 1B)
- HSPA1L (heat shock protein family A (Hsp70) member 1 like)
- HSPA2 (heat shock protein family A (Hsp70) member 2)
- HSPA5 (heat shock protein family A (Hsp70) member 5)
- HSPA6 (heat shock protein family A (Hsp70) member 6)
- HSPA8 (heat shock protein family A (Hsp70) member 8)
- HSPB1 (heat shock protein family B (small) member 1)
- HUWE1 (HECT, UBA and WWE domain containing E3 ubiquitin protein ligase 1)
- IARS1 (isoleucyl-tRNA synthetase 1)
- JUP (junction plakoglobin)
- LARS1 (leucyl-tRNA synthetase 1)
- LMNA (lamin A/C)
- LOC643355
- MAD1L1 (mitotic arrest deficient 1 like 1)
- MATR3 (matrin 3)
- MCTP2 (multiple C2 and transmembrane domain containing 2)
- MEN1 (menin 1)
- MKI67 (marker of proliferation Ki-67)
- MTREX (Mtr4 exosome RNA helicase)
- MYH9 (myosin heavy chain 9)
- NAT10 (N-acetyltransferase 10)
- NDRG1 (N-myc downstream regulated 1)
- NIBAN2 (niban apoptosis regulator 2)
- NOLC1 (nucleolar and coiled-body phosphoprotein 1)
- NPM1 (nucleophosmin 1)
- NUMA1 (nuclear mitotic apparatus protein 1)
- PABIR1 (PP2A Aalpha (PPP2R1A) and B55A (PPP2R2A) interacting phosphatase regulator 1)
- PCBP2 (poly(rC) binding protein 2)
- PCBP3 (poly(rC) binding protein 3)
- PCMT1 (protein-L-isoaspartate (D-aspartate) O-methyltransferase)
- PGAM5 (PGAM family member 5, mitochondrial serine/threonine protein phosphatase)
- PHGDH (phosphoglycerate dehydrogenase)
- PLIN3 (perilipin 3)
- POLDIP3 (DNA polymerase delta interacting protein 3)
- POLR1E (RNA polymerase I subunit E)
- POLR2E (RNA polymerase II, I and III subunit E)
- PRPF19 (pre-mRNA processing factor 19)
- RAB7A (RAB7A, member RAS oncogene family)
- RABGAP1 (RAB GTPase activating protein 1)
- RACGAP1 (Rac GTPase activating protein 1)
- RBBP7 (RB binding protein 7, chromatin remodeling factor)
- RBBP8 (RB binding protein 8, endonuclease)
- RBM25 (RNA binding motif protein 25)
- RBM39 (RNA binding motif protein 39)
- RFC2 (replication factor C subunit 2)
- RFC3 (replication factor C subunit 3)
- RFC5 (replication factor C subunit 5)
- RPL10A (ribosomal protein L10a)
- RPL4 (ribosomal protein L4)
- RPL7 (ribosomal protein L7)
- RPLP0 (ribosomal protein lateral stalk subunit P0)
- RPS3 (ribosomal protein S3)
- RPS4Y1 (ribosomal protein S4 Y-linked 1)
- RPS8 (ribosomal protein S8)
- RUVBL1 (RuvB like AAA ATPase 1)
- RUVBL2 (RuvB like AAA ATPase 2)
- SEC23IP (SEC23 interacting protein)
- SFPQ (splicing factor proline and glutamine rich)
- SMARCE1 (SWI/SNF related BAF chromatin remodeling complex subunit E1)
- SNX33 (sorting nexin 33)
- SYNE2 (spectrin repeat containing nuclear envelope protein 2)
- TARDBP (TAR DNA binding protein)
- TBC1D20 (TBC1 domain family member 20)
- TOP1 (DNA topoisomerase I)
- TOP2A (DNA topoisomerase II alpha)
- TOP2B (DNA topoisomerase II beta)
- TRIM39 (tripartite motif containing 39)
- TRIP13 (thyroid hormone receptor interactor 13)
- TSC1 (TSC complex subunit 1)
- TSC2 (TSC complex subunit 2)
- TUBA1C (tubulin alpha 1c)
- TUBA3E (tubulin alpha 3e)
- TUBA4A (tubulin alpha 4a)
- TUBB (tubulin beta class I)
- TUBB2A (tubulin beta 2A class IIa)
- TUBB3 (tubulin beta 3 class III)
- TUBB4B (tubulin beta 4B class IVb)
- TUBB6 (tubulin beta 6 class V)
- UBQLN1 (ubiquilin 1)
- UNK (unk zinc finger)
- VASP (vasodilator stimulated phosphoprotein)
- VIM (vimentin)
- WRNIP1 (WRN helicase interacting protein 1)
